Phenotype: decreased inflammatory response
Species: Mus musculus
Database: Mouse Genome Informatics, Mammalian Phenotype annotations of single-gene genotypes
Description: less than expected response to injury, infection, or insult
Identifier: MP:0001876
Synonyms: reduced inflammatory response
Parent terms: is a abnormal inflammatory response
Child terms with annotated genes: decreased acute inflammation (183); decreased susceptibility to induced colitis (42)

Genes whose perturbation gives this phenotype (105):
- Abcc1 (ATP-binding cassette, sub-family C member 1): Abcc1<tm1Bor>/Abcc1<tm1Bor> PMID:9359705
- Acot11 (acyl-CoA thioesterase 11): Acot11<tm1Deco>/Acot11<tm1Deco> PMID:22427358
- Aimp1 (aminoacyl tRNA synthetase complex-interacting multifunctional protein 1): Aimp1<Gt(OST58507)Lex>/Aimp1<Gt(OST58507)Lex> PMID:15681823
- Alox5 (arachidonate 5-lipoxygenase): Alox5<tm1Fun>/Alox5<tm1Fun> PMID:11867678
- Alox5ap (arachidonate 5-lipoxygenase activating protein): Alox5ap<tm1Jdm>/Alox5ap<tm1Jdm> PMID:9091585
- Aoc3 (amine oxidase, copper containing 3): Aoc3<tm1Salm>/Aoc3<tm1Salm> PMID:15664163
- Apol6 (apolipoprotein L 6): Apol6<em1Hsul>/Apol6<em1Hsul> PMID:38167864
- Bbs12 (Bardet-Biedl syndrome 12): Bbs12<tm1.1Vmar>/Bbs12<tm1.1Vmar> PMID:22958920
- Bcl2a1a (B cell leukemia/lymphoma 2 related protein A1a): Bcl2a1a<tm1Prys>/Bcl2a1a<tm1Prys> PMID:11823517
- Casp3 (caspase 3): Casp3<tm1Mak>/Casp3<tm1Mak> PMID:15831467
- Ccdc92 (coiled-coil domain containing 92): Ccdc92<tm1a(KOMP)Mbp>/Ccdc92<tm1a(KOMP)Mbp> PMID:36594018
- Ccl2 (C-C motif chemokine ligand 2): Ccl2<tm1Rol>/Ccl2<tm1Rol> PMID:19641038
- Ccl4 (C-C motif chemokine ligand 4): Ccl4<em1Narl>/Ccl4<em1Narl> PMID:36863097
- Ccr2 (C-C motif chemokine receptor 2): Ccr2<tm1Mae>/Ccr2<tm1Mae> PMID:10843684; Ccr2<tm1Ifc>/Ccr2<tm1Ifc> PMID:9366570
- Ccr5 (C-C motif chemokine receptor 5): Ccr5<tm1Kuz>/Ccr5<tm1Kuz> PMID:24993099
- Ccr6 (C-C motif chemokine receptor 6): Ccr6<tm1Gma>/Ccr6<tm1Gma> PMID:11254677; Ccr6<tm1Lira>/Ccr6<tm1Lira> PMID:17694574; Ccr6<tm1.1Jmf>/Ccr6<tm1.1Jmf> PMID:19662682
- Cd226 (CD226 antigen): Cd226<tm1.1Cln>/Cd226<tm1.1Cln> PMID:24658051
- Cd33 (CD33 molecule): Cd33<tm1Avrk>/Cd33<tm1Avrk> PMID:12773563
- Cebpd (CCAAT/enhancer binding protein delta): Cebpd<tm1Pfj>/Cebpd<tm1Pfj> PMID:23177475
- Cers6 (ceramide synthase 6): Cers6<tm1.1Arte>/Cers6<tm1.1Arte> PMID:25295788
- Cmtm4 (CKLF-like MARVEL transmembrane domain containing 4): Cmtm4<tm1d(EUCOMM)Wtsi>/Cmtm4<tm1d(EUCOMM)Wtsi> PMID:36271145
- Crh (corticotropin releasing hormone): Crh<tm1Maj>/Crh<tm1Maj> PMID:11602623
- Cx3cl1 (C-X3-C motif chemokine ligand 1): Cx3cl1<tm1.1Yono>/Cx3cl1<tm1.1Yono> PMID:30675063
- Cx3cr1 (C-X3-C motif chemokine receptor 1): Cx3cr1<tm1Litt>/Cx3cr1<tm1Litt> PMID:30675063
- Cxcl9 (C-X-C motif chemokine ligand 9): Cxcl9<tm1Jmf>/Cxcl9<tm1Jmf> PMID:17296171
- Egr1 (early growth response 1): Egr1<tm1Jmi>/Egr1<tm1Jmi> PMID:19679873
- F2r (coagulation factor II thrombin receptor): F2r<tm1Pago>/F2r<tm1Pago> PMID:17623652
- F2rl1 (F2R like trypsin receptor 1): F2rl1<tm1Bpd>/F2rl1<tm1Bpd> PMID:17623652; F2rl1<tm1Mslb>/F2rl1<tm1Mslb> PMID:12391252
- Fcer1g (Fc receptor, IgE, high affinity I, gamma polypeptide): Fcer1g<tm1Tks>/Fcer1g<tm1Tks> PMID:9739057
- Fcgr1 (Fc receptor, IgG, high affinity I): Fcgr1<tm1Hoga>/Fcgr1<tm1Hoga> PMID:11911823
- Fpr2 (formyl peptide receptor 2): Fpr2<tm1.2Jimw>/Fpr2<tm1.2Jimw> PMID:20200280
- Gpr31b (G protein-coupled receptor 31, D17Leh66b region): Gpr31b<tm1Ktak>/Gpr31b<tm1Ktak> PMID:30675063
- Gsn (gelsolin): Gsn<tm1Djk>/Gsn<tm1Djk> PMID:7720072
- Hrh1 (histamine receptor H1): Hrh1<tm1Wtn>/Hrh1<tm1Wtn> PMID:16680192
- Hrh4 (histamine receptor H4): Hrh4<tm1Lex>/Hrh4<tm1Lex> PMID:16709868
- Icosl (icos ligand): Icosl<tm1Mak>/Icosl<tm1Mak> PMID:12833154
- Ifng (interferon gamma): Ifng<tm1Yiw>/Ifng<tm1Yiw> PMID:14978106; Ifng<tm1Ts>/Ifng<tm1Ts> PMID:9806748
- Il13 (interleukin 13): Il4/Il13<tm3Anjm>/Il4/Il13<tm3Anjm> PMID:10679097
- Il17ra (interleukin 17 receptor A): Il17ra<tm1Koll>/Il17ra<tm1Koll> PMID:18768888
- Il17rb (interleukin 17 receptor B): Il17rb<tm1Bud>/Il17rb<tm1Bud> PMID:18768888
- Il17rc (interleukin 17 receptor C): Il17rc<tm1Lex>/Il17rc<tm1Lex> PMID:20231694
- Il1b (interleukin 1 beta): Il1b<tm1Lvp>/Il1b<tm1Lvp> PMID:7621081
- Il33 (interleukin 33): Il33<tm1Snak>/Il33<tm1Snak> PMID:20937871
- Il4 (interleukin 4): Il4/Il13<tm3Anjm>/Il4/Il13<tm3Anjm> PMID:10679097
- Il6 (interleukin 6): Il6<tm1Poli>/Il6<tm1Poli> PMID:11208530; Il6<tm1Poli>/Il6<tm1Poli> PMID:9284817
- Itgb2 (integrin beta 2): Itgb2<tm1Bay>/Itgb2<tm1Bay> PMID:8101543
- Jmjd8 (jumonji domain containing 8): Jmjd8<em1Kaso>/Jmjd8<em1Kaso> PMID:34957483
- Kif1c (kinesin family member 1C): Kif1c<Orch3-BALB/cByJ>/Kif1c<Orch3-DBA/2J> PMID:7777570; Kif1c<Orch3-DBA/2J>/Kif1c<Orch3-DBA/2J> PMID:7777570
- Kit (Kit proto-oncogene receptor tyrosine kinase): Kit<W>/Kit<W-v> PMID:16709868
- Klhdc10 (kelch domain containing 10): Klhdc10<tm1Hijo>/Klhdc10<tm1Hijo> PMID:27631783
- Klk6 (kallikrein related-peptidase 6): Klk6<tm1Gsot>/Klk6<tm1Gsot> PMID:30137206; Klk6<tm1Gsot>/Klk6<+> PMID:30137206
- Leprot (leptin receptor overlapping transcript): Leprot<tm1.2Damj>/Leprot<tm1.2Damj> PMID:38716728
- Loxl2 (lysyl oxidase-like 2): Loxl2<tm1.2Acan>/Loxl2<tm1.2Acan> PMID:25759215
- Mep1b (meprin 1 beta): Mep1b<tm1Bond>/Mep1b<tm1Bond> PMID:18172000
- Mlkl (mixed lineage kinase domain-like): Mlkl<m1Btlr>/Mlkl<m1Btlr>; Mlkl<m1Btlr>/Mlkl<+>; Mlkl<m2Btlr>/Mlkl<m2Btlr>; 3 more
- Mmp19 (matrix metallopeptidase 19): Mmp19<tm1Rase>/Mmp19<tm1Rase> PMID:18523579
- Mmp2 (matrix metallopeptidase 2): Mmp2<tm1Ito>/Mmp2<tm1Ito> PMID:9500469
- Mmp9 (matrix metallopeptidase 9): Mmp9<tm1Tvu>/Mmp9<tm1Tvu> PMID:12847275
- Mpo (myeloperoxidase): Mpo<tm1Lus>/Mpo<tm1Lus> PMID:16266986
- Mrgprb2 (MAS-related GPR, member B2): Mrgprb2<em1Xzd>/Mrgprb2<em1Xzd> PMID:25517090
- Mtfmt (mitochondrial methionyl-tRNA formyltransferase): Mtfmt<em1Heb>/Mtfmt<+> PMID:36983072
- Mxra8 (matrix-remodelling associated 8): Mxra8<em1Diam>/Mxra8<em1Diam> PMID:31484075
- Myd88 (myeloid differentiation primary response gene 88): Myd88<tm1Aki>/Myd88<tm1Aki> PMID:17357057
- Mydgf (myeloid derived growth factor): Mydgf<tm1Kcw>/Mydgf<tm1Kcw> PMID:25581518
- Ndrg2 (N-myc downstream regulated gene 2): Ndrg2<tm1.1Hori>/Ndrg2<tm1.1Hori> PMID:24697507
- Nek7 (NIMA (never in mitosis gene a)-related expressed kinase 7): Nek7<M1Btlr>/Nek7<M1Btlr> PMID:26642356; Nek7<M1Btlr>/Nek7<+> PMID:26642356
- Nlrc4 (NLR family, CARD domain containing 4): Nlrc4<em1Vnce>/Nlrc4<em1Vnce> PMID:32342103; Nlrc4<em2Vnce>/Nlrc4<em2Vnce> PMID:32342103
- Nos1 (nitric oxide synthase 1, neuronal): Nos1<tm1Plh>/Nos1<tm1Plh> PMID:12562678
- Nos2 (nitric oxide synthase 2, inducible): Nos2<tm1Liew>/Nos2<tm1Liew> PMID:7539113; Nos2<tm1Lau>/Nos2<tm1Lau> PMID:12562678
- Nr2c2 (nuclear receptor subfamily 2, group C, member 2): Nr2c2<tm1Amj>/Nr2c2<tm1Amj> PMID:20864514
- Parp1 (poly (ADP-ribose) polymerase family, member 1): Parp1<tm2Zqw>/Parp1<tm2Zqw> PMID:15489954; Parp1<tm1Zqw>/Parp1<tm1Zqw> PMID:9922314; Parp1<tm1Zqw>/Parp1<tm1Zqw> PMID:15494543
- Pik3cd (phosphatidylinositol-4,5-bisphosphate 3-kinase catalytic subunit delta): Pik3cd<tm1Tnr>/Pik3cd<tm1Tnr> PMID:18412166
- Pik3cg (phosphatidylinositol-4,5-bisphosphate 3-kinase catalytic subunit gamma): Pik3cg<tm1Pngr>/Pik3cg<tm1Pngr> PMID:18412166
- Pla2g10 (phospholipase A2, group X): Pla2g10<Gt712Lex>/Pla2g10<Gt712Lex> PMID:17403936
- Plau (plasminogen activator, urokinase): Plau<tm1Mlg>/Plau<tm1Mlg> PMID:11238111
- Plin2 (perilipin 2): Plin2<tm1.1Asg>/Plin2<tm1.1Asg> PMID:23402988
- Prkar1b (protein kinase, cAMP dependent regulatory, type I beta): Prkar1b<tm1Gsm>/Prkar1b<tm1Gsm> PMID:9295392
- Prkcg (protein kinase C, gamma): Prkcg<tm1Stl>/Prkcg<tm1Stl> PMID:7731960
- Prss34 (serine protease 34): Prss34<tm1.1Hkar>/Prss34<tm1.1Hkar> PMID:27789480
- Ptafr (platelet-activating factor receptor): Ptafr<tm1Tksh>/Ptafr<tm1Tksh> PMID:14742561
- Ptgdr2 (prostaglandin D2 receptor 2): Ptgdr2<tm1Tasa>/Ptgdr2<tm1Tasa> PMID:16888024
- Ptges (prostaglandin E synthase): Ptges<tm1Lpa>/Ptges<tm1Lpa> PMID:12835414
- Ptgs1 (prostaglandin-endoperoxide synthase 1): Ptgs1<tm1Unc>/Ptgs1<tm1Unc> PMID:8521478; Ptgs1<tm1Fun>/Ptgs1<tm1Fun> PMID:15776109
- Pycard (PYD and CARD domain containing): Pycard<tm1Vmd>/Pycard<tm1Vmd> PMID:15190255
- Rag1 (recombination activating 1): Rag1<tm1Mom>/Rag1<tm1Mom> PMID:15545995
- Retnlb (resistin like beta): Retnlb<tm1Gdw>/Retnlb<tm1Gdw> PMID:17024245
- Riox2 (ribosomal oxygenase 2): Riox2<tm1Mtsun>/Riox2<tm1Mtsun> PMID:23748603
- Ripk3 (receptor-interacting serine-threonine kinase 3): Ripk3<tm1Vmd>/Ripk3<tm1Vmd> PMID:22195746
- Slc37a4 (solute carrier family 37 (glucose-6-phosphate transporter), member 4): Slc37a4<tm1Jyc>/Slc37a4<tm1Jyc> PMID:12925567
- Syk (spleen tyrosine kinase): Syk<M2Btlr>/Syk<M2Btlr>; Syk<M2Btlr>/Syk<+>
- Tacr1 (tachykinin receptor 1): Tacr1<tm1Sph>/Tacr1<tm1Sph> PMID:9537323
- Tbxas1 (thromboxane A synthase 1, platelet): Tbxas1<tm1Swl>/Tbxas1<tm1Swl> PMID:15010374
- Tlr2 (toll-like receptor 2): Tlr2<tm1Aki>/Tlr2<tm1Aki> PMID:17475877
- Tlr3 (toll-like receptor 3): Tlr3<tm1Flv>/Tlr3<tm1Flv> PMID:11607032
- Tlr9 (toll-like receptor 9): Tlr9<tm1Aki>/Tlr9<tm1Aki> PMID:11130078
- Tnf (tumor necrosis factor): Tnf<tm1Gkl>/Tnf<tm1Gkl> PMID:10395330; Tnf<tm2Gkl>/Tnf<+> PMID:23977107
- Tnfaip6 (tumor necrosis factor alpha induced protein 6): Tnfaip6<tm1Cful>/Tnfaip6<tm1Cful> PMID:23118230
- Tnfrsf1a (tumor necrosis factor receptor superfamily, member 1a): Tnfrsf1a<tm1Imx>/Tnfrsf1a<tm1Imx> PMID:9551933
- Tnfsf14 (tumor necrosis factor (ligand) superfamily, member 14): Tnfsf14<tm1Lpc>/Tnfsf14<tm1Lpc> PMID:16557300
- Tradd (TNFRSF1A-associated via death domain): Tradd<tm1.1Mak>/Tradd<tm1.1Mak> PMID:18719121
- Traf3ip2 (TRAF3 interacting protein 2): Traf3ip2<tm1Sbn>/Traf3ip2<tm1Sbn> PMID:23123062
- Traj18 (T cell receptor alpha joining 18): Traj18<tm1.1Kro>/Traj18<tm1.1Kro> PMID:26075912
- Trap1 (TNF receptor-associated protein 1): Trap1<Gt(E150H04)Wrst>/Trap1<Gt(E150H04)Wrst> PMID:25088416
- Trpm2 (transient receptor potential cation channel, subfamily M, member 2): Trpm2<tm1Yamo>/Trpm2<tm1Yamo> PMID:18542050
- Zfp36 (zinc finger protein 36): Zfp36<tm2.1Pjb>/Zfp36<tm2.1Pjb> PMID:26831084

Further genes annotated to more specific terms (188):
Acss2, Adora3, Ahr, Akip1, Anxa5, Apba3, Apcs, Apoe, Arel1, Atp5if1, AW112010, B4galt1, Bdkrb1, Bid, Birc3, Btbd8, Btk, C9, Casp4, Cav1, Cckbr, Ccl17, Ccl3, Ccl5, Ccr1,
Ccr4, Ccr7, Ccrl2, Cd14, Cd1d1, Cd207, Cd209b, Cd28, Cd40, Cd44, Cd74, Cd81, Cd83, Cebpb, Clec4d, Clec4e, Clic4, Cpa3, Creb3l3, Ct55, Cxcl10, Cxcl5, Cysltr1, Cysltr2, Cyth2,
Ebi3, Ecm1, Ednrb, Eef1a2, Enpp2, Ephb6, F2, F3, Fcer1a, Fcgr3, Ffar2, Fut7, Gab2, Gca, Ggt5, Gm16685, Gm41610, Gna11, Gpr35, H2-DMa, Hmgxb4, Hpse, Icam1, Ido1, Ido2,
Ier3, Ifi204, Ifi35, Ifngr1, Ifngr2, Ighg2c, Ighm, Ikbkg, Il12a, Il12b, Il13ra2, Il15, Il17a, Il17f, Il18, Il1r1, Il1rl2, Il21r, Il23a, Il23r, Il25, Il3, Il34, Il36g, Il6st,
Irak2, Irak4, Itgal, Lacc1, Lbp, Litaf, Lta, Lta4h, Ltb4r1, Ltb4r2, Ltc4s, Ly96, Map3k8, Mapkapk2, Mif, Mir511, Mmp25, Mmp3, Mrs2, Ms4a2, Ms4a6d, Muc4, Naaa, Naipc, Ncapd2,
Nfkbib, Nlrp10, Nlrp12, Nlrp3, Nmi, Nod2, Nox4, Npy1r, Nr1h3, Nsmaf, Orai1, Peli1, Pgf, Pla2g3, Pla2g5, Pla2r1, Ptgdr, Ptgds, Ptger1, Ptger4, Ptgir, Ptgs2, Ptk2b, Ptprc, Rag2,
Rasgrp4, Relb, Retnla, Rhoh, S100a9, S1pr3, Sbsn, Selp, Sema4a, Serpinb3a, Serpine1, Sh3yl1, Slc15a4, Sod3, Sphk1, Spp1, Stat1, Stim1, Stx2, Stxbp2, Suv39h1, Terf2ip, Tgm2, Ticam1, Tlr4,
Tnfrsf14, Tnfrsf4, Tnfsf4, Tpsg1, Trim31, Trip10, Trpv1, Tslp, Tyrobp, Ube2n, Vipr2, Vsig4, Zdhhc11
